# SOX2-18692474-MESC-mouse

Organism: Mus musculus (genes given as human orthologs)
Source: Harmonizome dataset ChEA Transcription Factor Binding Site Profiles
Set type: transcription factor binding site profile
Association: gene-transcription factor binding site profile associations from low-throughput or high-throughput transcription factor functional studies
Measurement: association by data aggregation

Genes (3088):
ACP6, CDC42EP1, GJC1, ILF3, BMPR1A, WDR82, H4C3, LETMD1, NSD3, PPP1R9A, ZC3HAV1, SNX4, P3H3, INHA, SACK1D, VPS50, PIR, NFIB, ZNF217, KCNU1, TMEM253, TCF25, SPRR2B, ATF6, COQ10A,
TMA16, STK40, SNAI3, RFX5, FAAP24, ZNF250, CTSF, TSPAN17, PIM1, NDST1, HES7, IFRD2, RHOF, PRMT3, FNBP4, TFAP2D, TFAP2A, YBX1, TBC1D24, WNK1, KLHL2, TEX2, CCDC102A, TRIM31, CACNG3,
PPCDC, SLC22A7, MLX, RIPK3, AQP11, SH3GL2, TGM2, SLC4A2, KCTD3, CACNA1C, ATP1A1, KITLG, MRGPRE, TOMM40, SLC41A3, ABCG2, ACTN4, CD2BP2, TNRC6C, CD47, SLC34A1, DPP6, DCLRE1C, NUAK2, L2HGDH,
TUBB, BRMS1, LIX1, RPL13A, ASH2L, ARID1A, OIP5, CYTH2, TRIM13, CHD7, A4GALT, CLCN3, TPX2, TFPI, TRIM44, OR5C1, ZFP41, TMEM154, ANLN, TAS1R1, SIKE1, ASNS, RAD51B, EYA1, GMEB1,
UBE2E1, RXRA, BLCAP, MTNAP1, SLC4A11, UBL3, APTX, WASF2, VOPP1, DKK1, ZFPL1, ZNF436, RIGI, HMGN5, DLG1, TEKTIP1, MTSS1, H1-4, NUFIP2, PCDHGB3, ZNF526, DUS1L, TCP11, ZMYM2, PPME1,
UNG, HERC4, DCDC2, KIFC3, HSP90AB1, RNF138, EIF4A1, FIBP, RBMS2, TEX9, ACSBG2, RIMOC1, TTC1, CLEC11A, TIMP1, DIDO1, DEDD2, UPK1A, IDUA, RHOU, RPRM, SOAT1, NELFE, ZNF592, COQ5,
SPRED2, H3C3, TIMM13, ADGRG5, KDM4C, SLC45A1, ZBTB21, PALMD, RNF112, FAM229A, TRAF7, SLCO4C1, RPP25, GRIK4, RUNX1T1, ERAS, PLAUR, SCD5, RPAP1, TMEM179, KIF21A, RENBP, SIPA1L1, NKAIN4, KANK3,
PLPP1, TCF4, MIDN, NEUROG1, LEKR1, ELMO1, ARHGEF12, INSL3, PHF13, H2BC13, CCT3, ZC3H8, FOXP1, PHF20, FBXO9, RPS21, ARMC5, IGF1, GNB5, XPO7, USP10, GLOD5, NOD1, BCAT1, FGD1,
NEUROG3, BST1, SLC25A4, ZFP82, CDK1, MEIG1, TSSK3, LRRC40, PRPF18, PCBP4, FAM91A1, HNRNPU, DDAH2, TRIM40, IFNAR2, PRRC2B, BANF2, ATG101, EPB41L3, MAP10, TRMT1L, PRELID1, ATXN1, STAT1, ASB4,
SELENOK, CLCC1, SLC39A1, TBXT, KAT7, IFNAR1, FARP1, GLUD1, FAM234A, COX4I1, PLA2G12B, CST3, SLC25A1, FAM110B, GPT2, PHACTR3, C2CD5, PRSS41, GJA1, EFS, PGLS, CCNT2, APOBEC1, STK4, S100A13,
GPRC5B, NRTN, PPRC1, HOXB13, RRM2, MEF2B, VPREB1, ZNF668, PEX11G, ZNF608, SET, FBXO5, SATB1, CNPY2, TRIM47, AANAT, LONP1, ZNF536, ADIPOR2, FABP1, MSMB, H1-2, MED25, FAM131A, SOCS3,
PLEKHF2, CACHD1, SLC16A6, OGFOD1, ALDH2, IFT70A, TP53BP1, SFTPD, YWHAQ, NMU, PUM1, COPS6, UQCR11, CDYL, CAPN1, LPAR6, NXPH4, NARS1, ZC3HAV1L, ZBTB43, ACKR4, DMKN, RDX, METTL16, LEFTY1,
NDUFS6, SAP30, LHPP, C9orf152, MYCN, THEM4, HOXA1, AGFG2, PLCXD1, NF2, PPEF2, MYO1E, BAIAP2, SON, ZNF444, ATRX, PRIMPOL, SMAD7, H4C16, SLC12A4, CFH, EGR3, BORCS6, DOCK5, ZNF280C,
LINS1, TSLIG3A, EFNA4, EZH1, NDC1, ZFR2, LRRN4, EHD1, PCDHGA2, SPSB4, RGP1, GADD45G, FSTL1, DYNC1I2, PKMYT1, GPX7, TICRR, SLC46A3, DDIAS, NES, DLC1, EPB41L1, TNK2, UBALD2, SYNGR4,
PCMTD1, FZD8, ROR1, DPY30, PTMA, TAPT1, AGBL4, KANK4, PALM2AKAP2, NRIP1, RAB3IP, PLA2G10, CENPA, FZD2, NDUFV1, CLDN5, TOP3A, GSPT1, TMEM143, CLIP3, CREB3L2, MSH5, SMS, WDR76, TMEM70,
ADRB3, MPIG6B, MZT1, FBXO27, F13B, SIX3, ZER1, LUZP1, KCNJ8, MESP2, MAPKAPK3, TMEM135, KCNN2, M6PR, SRRT, SLC35F2, KLK3, ODAD4, H6PD, DBF4, SWT1, ATOSB, EXOC3L1, GDF5, EHF,
ARL4D, HEXA, ACTL7B, RSBN1, DPP4, FUZ, SLC46A2, FAH, NCS1, DIP2B, ARHGAP24, ZBTB8A, GCLC, SNURF, ZIC5, SACS, RAB24, TRIB3, GAPDH, COX20, EPHA4, PRMT8, PECAM1, CALHM1, IP6K1,
SFRP4, MATN2, SCN1A, NT5E, TMEM69, ZFYVE26, MCF2L, MXD3, TPD52, FHIP2A, EPHB4, RHOD, SOCS7, GPX2, ARK2N, BTF3L4, PHF3, PLA2G1B, SULT1A1, NXPH3, DENND2B, ZNF280B, CKAP2, SMCHD1, ZFP36L1,
MTMR12, CEBPZ, BHLHE40, UBE2F, SKOR1, MPDU1, RAD23B, SLC17A9, TSPAN11, H1-6, SLC7A5, CDX1, H2BC14, CDCA4, SYNJ2, BCL2, RPS17, SAXO6, HS6ST1, TCAF1, ZSCAN2, LMX1B, RFFL, PHF11, WRAP53,
H2AJ, IFI35, TCERG1, PER3, CLCN6, H2AC11, TEX14, SUN1, AQR, GTF3C6, EAF2, KCNA7, SLC6A15, NSL1, MMP21, ABL2, PLCD4, SELENOT, SFXN1, FSD1L, ZNF706, MYT1L, KRT7, FLI1, AIRE,
NDUFAF4, FZD7, LSM2, TUBA3C, TP73, PKNOX1, HBP1, GPC6, SYK, RGMA, ZFAND1, CTBP2, SLC16A11, ZNF667, C1orf54, SNRPN, CDC25A, ACCSL, H1-1, TLE4, IGFBPL1, FBXL19, PPP1R16B, BTD, INO80B,
C3orf70, CCDC171, LRCH4, LETM2, MRPS12, CNOT3, LHFPL5, DEF8, UBAP2, FLRT3, PIPOX, CCDC187, OXR1, SF3B1, PDIA4, H4C12, MSL1, SCAF4, SLC23A2, H4C11, TNIP1, PELI3, TMEFF1, SASH1, HYAL1,
EPHA1, FEZF2, NDOR1, PTBP2, TMED10, ANKRD34A, LY75, GPR157, KRTAP5-5, YJU2, MCM3, C19orf47, TCAP, NELFA, NUBPL, HNRNPR, TRIM8, NOCT, TMEM184B, EBF3, DRC3, MSANTD4, BCL7B, NUSAP1, GPKOW,
AHNAK, KIRREL2, TM7SF3, RAB30, HINFP, SCAMP5, NUDT21, AGTRAP, SLC7A8, C1orf50, UFM1, ARL13B, SNX13, CISH, SMAD6, FUBP3, ADRB1, CD300LD, CELF1, ADAMTSL1, UGGT1, RNF167, VIPAS39, HDAC9, SSR2,
FRRS1, RNF182, H2AC21, OAZ1, ARHGAP17, PLEKHG3, ADNP, ZMYND8, POLR3GL, SPIN1, RREB1, ACTR1B, AGPAT2, NQO1, MEGF9, GAS7, UTF1, DMTN, CORO6, HDAC6, FBLIM1, ICE2, VPS18, H2AZ1, MGAT5B,
PLCG2, MAGI1, UQCR10, NXPH1, ZCCHC8, SLC37A4, ATP2A2, HTR3B, RMND5B, TIMCC, SGK1, DYNLT4, LMBR1, MOV10, TOP3B, DHH, TRMT61A, SNX11, RNF32, NAMPT, ACTC1, LYSMD3, TRIM2, HSPB1, TFB1M,
EPHX2, TMEM40, REV3L, ATP5PD, NHSL1, CLN5, CABYR, LRRTM3, STAT4, RAB20, ERCC2, DLX6, FOXA2, LYPLA1, G6PC2, EPOP, FGD4, LOC102723903, B3GNT7, RPL27, RAB7A, ZKSCAN1, PCDHGA1, ENPP6, SOX7,
SLC45A4, JAM2, MACROH2A1, ACBD4, B4GALT5, ABTB3, XRCC1, MRTFA, BDNF, FIRRM, CSTF2T, MSI1, ALPL, PDIA6, MRPL24, RHBDD2, NOP58, RIOK2, UBE2O, ABHD4, ACOT13, CNOT10, PASK, EPN2, RNF10,
TECPR2, PNMA2, CHST10, SLC13A2, UPP1, SHROOM3, IL17D, STAMBPL1, PLEC, ZIK1, WBP1, CSN3, PLET1, ZBED3, DCAF4, CADM1, SEMA6C, EMSY, CCDC34, SESN2, STEAP2, ATG9B, DLL4, MAPK4, FBXO31,
NSF, CIAO2A, TOR3A, ZC3H3, SLC12A8, MAGI3, PLEKHA7, PLXNA2, SLC35E3, SPINDOC, MRPS23, PTCH2, UNC45A, SPMAP1, SLC1A3, AQP9, ADAM23, THRA, SAMTOR, SKP2, MDM4, AURKA, PSME3IP1, NT5C3A, LRP2,
DLGAP2, NXN, SPRED1, PURA, H2AC7, GBA2, MREG, CHD9, SLC20A2, NDUFB8, FTL, TEC, ST7, DEPTOR, CPSF4, CKS1B, ACTRT2, AP2M1, LASP1, MAT2B, RPS19, GOT1L1, TRH, TBXAS1, TCF7L2,
FRS2, HELLS, LRRN2, GRHL2, HSD17B14, SHC4, MDC1, RNF40, EVC, LEO1, APOC2, UBA2, HLTF, NOAZFP, PRSS46P, C12orf57, ATG13, CBY1, INVS, H2BC27P, SPRY2, QPRT, CDX4, METTL18, OOEP,
MRPL36, ID1, ETV4, LMTK2, MBTPS1, RTN3, CCL25, ANKRD13B, COPZ2, NEXMIF, SBSN, RPL3, TEFM, SMIM19, ITGAV, RCL1, SLC6A8, SLC25A25, PTGS1, SSTR4, HAT1, COIL, NTNG1, FKBP8, H3-3B,
HDAC7, EFNB2, CPE, PTPRZ1, FLYWCH1, KCNJ5, CDK17, INO80, NAV2, MACO1, NKX2-2, FGFR2, PRKAR2A, ZFP1, IGSF5, MEI4, DNMT3L, DOCK8, IFTAP, C9orf40, MASP2, ZSWIM1, CALD1, SPINT4, ZMAT2,
HSP90AA1, TCL1A, CEP55, INPP5J, CRIP1, RABGEF1, PDS5A, YWHAE, MC1R, ZYG11B, ANKLE2, BMI1, LAMC2, SLC27A2, NOTUM, H2BC8, CBX5, LRIG1, ZW10, ODAD3, SLC2A3, SLC25A51, JPH3, TLK1, GPR45,
EMC8, DLGAP3, HSD17B1, LDLRAD4, AMMECR1L, SPEF1, CEP68, DENND2C, DOK2, PDYN, RPS3A, EIF1AX, ITGA5, CLCA4, NICN1, RBMX, ZSCAN22, RAX, STAG1, KCNRG, TUBB3, MTFR1, NFATC2IP, SLC9A1, CLK4,
TCEA3, CAPNS1, LRRC2, KLHDC7A, CDKL3, RPS26, P4HB, ZFAND5, CMTM5, TSPO2, MTCL1, LGTN, ZBTB40, CRYGC, ZBTB45, NUDT13, ACOT9, RPL28, UBA3, BCOR, THYN1, CELSR3, ZNF235, PKD2, MAS1,
M1AP, H3C11, HSPA1B, NANOG, POLR1F, PDCL, PRRC2A, RCAN2, VPS36, NR6A1, DYNC1LI1, ADH7, PDIK1L, RPF2, MED23, SEMA4B, CFB, KIT, HMGB1, FAM162A, SYPL2, UBXN2A, COX6B2, GSE1, HK2,
SMNDC1, PALM3, TMPRSS12, FRAT1, GSC, LYPD3, PVR, MRTFB, AIRIM, RAB1A, SPSB1, MZF1, PTGFRN, SNX10, ADAMTSL4, DLL1, LDHAL6B, CKAP4, TMEM106A, PCDHGA12, REEP3, TAF8, KCNQ2, NPTX2, STK39,
LAPTM4B, NVL, DTNA, RAI14, TPRA1, IDO2, UBR2, MLLT11, NRBP2, ALDH3A1, RASL10B, DDC, PHF23, IRX2, HAVCR1, GTF2F2, NNT, SPIRE2, INAVA, CNOT9, HAS3, SMARCAL1, IMPDH2, DELE1, GABRA6,
GRM4, LARP7, PLXDC1, H2BC17, CSRP1, OCEL1, URM1, RRN3, ADAM5, NCOA5, CSRNP1, H1-5, DDX56, ZFHX2, SPINT1, KCNJ6, AKAP12, RCOR2, SLC25A40, CARNMT1, OR7E24, MTUS1, PPT1, H1-3, WDR47,
CNTNAP2, B4GALT6, CIC, RCC1L, GJB4, NSD2, TPM1, CFAP20, NKIRAS2, NFKBIA, BCL2L11, PHF21A, SERINC5, TMEM43, TCF3, RAB5B, QRFPR, GPN1, LMAN2, PNRC1, SEC24B, APBA2, SLC5A1, PGAP6, SLC7A7,
SPIRE1, ING4, GCNT1, ACBD3, PRPH, PCDHGB1, TMEM11, P3H1, MAPK12, FNDC4, URGCP, KIF5A, ETV1, SARS2, SULF2, IFNG, LATS2, SPIC, ITFG2, ASIC5, GSK3A, ATP5F1D, H2BC15, SRC, C2CD3,
LOC646862, TMC7, MFSD6, BHLHA15, CENPL, ATN1, AMFR, TRIM34, ELAVL2, KNG1, CCDC28A, CHML, LIMA1, PPM1E, TMEM170A, PTPN6, MRPS31, PALS2, ZNF688, GALNT9, TLCD5, MYEF2, ANKRD10, RIPPLY1, NT5DC2,
DMD, RCC2, ZMYND10, H2BC11, UBE2D3, DOLPP1, BCAR1, AMD1, SOX21, RNASEH2A, GRAMD1A, GTPBP6, PRKAG1, ACOXL, NEMF, CDH10, OR7A5, DUSP6, NR1H2, MCTP2, PRDM14, CEP112, SPAG9, PLD3, SLC9A9,
PAFAH1B3, ATP8B2, STK38, ANKRD11, ST6GAL1, TP53, ZNF613, ASAH1, H4C4, EIF1AD, PCCB, ST8SIA2, NANOS3, PARP6, MGAT3, CCDC33, AGPAT4, ARMCX1, CTSA, PIH1D1, RFXANK, CHMP1A, MEA1, GSTP1, ZNHIT3,
PRODH2, RALGDS, CBR4, CALN1, PSD3, MOGS, MGRN1, LCOR, PCNX4, GFPT2, NRARP, ZNF182, MYBL2, TMED4, CFP, KLF3, PIN4, FGGY, CCDC124, CDCA8, GSTM3, RPS8, MESD, TNIP3, ZCRB1,
GLTP, ARIH2, DPYS, CHCHD4, TXLNG, NCF2, OSBPL3, NQO2, PRR13, EPHX3, FBXO47, ZNF616, USP14, PDK1, ANO6, DGKQ, TMEM232, FBXL13, SALL2, BRD8, PTGR2, HOXD13, C22orf15, CPSF4L, RTTN,
RNF220, BDH2, RHPN2, FRMD6, EXOSC4, DGCR2, FZD3, FZD10, HMGCR, NECTIN3, CTSW, MOAP1, ARHGAP20, NME1, ACAP1, MN1, KCNN1, CNIH4, EML6, EPC2, COQ2, ZNF205, ZNF174, SRGAP3, VPS52,
ABHD14B, SP8, LFNG, TBX4, LRRIQ4, DUSP1, TIGD2, ALDH4A1, SIX4, DDX17, CD300LG, AASDH, PHTF2, GAS1, ARSA, ZNF296, BLNK, ATP8A1, CCDC88B, GADD45A, LPP, ARHGAP10, TMEM60, CD2, PF4,
ZBED5, ALG8, SORT1, HEPACAM2, VIT, FOXRED2, ZSCAN5B, AMACR, LDHD, PREP, ERMP1, ABCD3, MAVS, BCL2L14, IRF2BPL, PHOX2B, NHLRC3, DHX32, NECTIN2, EHMT2, ZNF142, MSH2, TSEN2, HHIP, DGKE,
S1PR2, DET1, SPRY4, RBMXL2, H3C1, RAG2, TFCP2L1, CHD2, TOX4, MED26, GPR141, KDM3B, CLPSL2, FBXO22, DARS2, COASY, SMCR8, OSBPL11, CBX8, ZSCAN10, SDCBP2, CEP120, SRSF6, CSNK1E, EBF2,
KICS2, SHLD2, KLHL7, MEIS1, CBX7, CCKAR, PHF19, PAK1IP1, SLC16A13, TAAR8, CBX3, NBR1, PAX6, PIK3R2, MOG, TIMP4, SH2D4B, CPT1A, PLEKHA2, UBE2B, PITX3, CCDC12, TPI1, H2AC25, NPAS3,
UBE2R2, PIAS3, EPAS1, NR0B1, ARF6, PDZD7, DHX35, NEUROD1, PRCP, MTUS2, MVD, SEZ6, LHX3, GTPBP2, DHRS7B, NAV1, PCSK1N, ANKRD23, CHRM4, FBXO6, FBXO32, RP2, IL2, C1QTNF9, CDCA5,
INPPL1, NINJ1, PTEN, LOC100505767, STAP2, TDG, TNFRSF19, TMEM139, PKN2, SERTAD2, TMUB2, SRSF7, CTDSP2, WDR33, EED, ZNF569, ETV5, ARNT, WBP11, GRAP2, KLHL21, GZF1, RAB4A, LDB1, SETD1B,
PTK2B, OGT, KIF3A, PRSS33, REEP5, COMMD3, EPC1, KIF20A, RASGRP1, RXFP4, MAFA, DALRD3, CLIC1, PLOD1, SDHC, DHX57, TM9SF3, RARS1, BICRA, ACVR1B, USP37, NCAPD2, PHB1, CBARP, GID4,
TWF2, NFASC, FASN, C3orf62, NR1I3, TCTA, TUBB2B, IFT172, CAMK2N1, OTOP1, SNX27, AGO1, WSB1, NCOR2, OSBPL6, ATG14, RALBP1, ACTR3B, RELL1, RGS6, ZFP36L2, TCEA1, PRXL2B, CBX1, WDR1,
TMOD1, RPAIN, JAM3, ABHD14A, PDE7A, GAD1, NCOA3, PLK3, SLMAP, IFITM1, EMB, GNAS, TBL1XR1, KIAA2013, RNF141, MLLT6, BRINP2, FGF17, SLC15A1, TRA2B, RTL6, RADIL, TREM2, MRPL38, GPAA1,
USP3, RBPJ, TULP3, TP53INP1, BPIFC, PLCD3, VHL, DRC8, ABCC4, PRRG4, GABARAP, PTPRG, ABCA8, EBF1, DDIT4, CMKLR2, STAT3, EIF4A2, KCTD6, TSLIG3C, SSBP3, B3GNT1, ITSN1, RAB42, DAB2IP,
CSTF3, NEDD4L, ANKRD52, CDH13, DST, DHX34, PPHLN1, PSMD7, COX5A, PRSS22, ANKRD35, ADAM19, NHSL3, AHCYL2, TXNDC12, PCDHGA3, NRSN1, PGA5, PER1, RUSC2, CLPS, CERKL, PTOV1, SCGB3A1, MYCL,
DDX31, AGO2, KIF11, BORA, AGPAT3, BOLA2, DPAGT1, CALHM5, UBE2K, SIRT2, GJB3, UNC5B, MYT1, CD68, H2BC26, ZNF462, JAG1, CNGA3, PHYH, CIMAP1A, EYA2, RNASEL, GIPC1, LIPH, AURKC,
PCBP3, HASPIN, DDIT4L, ZBTB37, ERCC6, SLC71A1, TRPM7, FRYL, AHCY, RTN4, ANK3, ETFDH, USP48, RFTN2, ADCY1, UNK, NUDT4, OS9, FNBP1, REST, ETV2, SRPK1, RNF115, CGNL1, ACSS1,
FKBP4, GOLGA7, SND1, TANC1, CAPRIN1, ZNF646, IRF1, TAF5L, QTMAN, PDZK1, SLCO4A1, ECHDC2, GTF3C3, PSMD1, CDS1, GPATCH1, SLC12A7, BMF, HADH, TMEM98, RPS14, SMCO3, WDR27, UTP4, ENC1,
CCN1, LRRC36, PLA2G5, MAP4K4, KAT8, DIXDC1, RFWD3, TDP2, SGMS1, MANEA, CASP3, PLBD1, HSF2, STAM, CRMP1, EEF2KMT, MPZL1, LRAT, CENATAC, CTNNAL1, MYC, FGFR1, POLR2J, EIF3L, CLDN14,
GGPS1, IFI30, PSMD8, BORCS5, BAZ2A, USP29, TRIM28, H2BC12, ZFYVE1, DPH3, VTA1, SLC1A5, DNAJC16, ZBTB34, IQCK, DUSP10, ASAH2, CSPG5, TRIM36, LTBR, VCF1, EIF4E1B, CDR2, PIAS4, PRDX2,
TRAPPC6A, SLC4A8, ASXL1, EEF1G, TNK1, USP28, EFNB3, NKX2-4, MED17, NAA80, GABARAPL2, MATN3, GNA13, AARD, CALY, CNN3, CDC42EP3, RPS7, RBFOX1, RAB2B, CRISP1, MYO1G, MCL1, ASCC2, ARID4B,
GRIK3, CACNB4, ZFP57, TSPAN32, COBL, PHKG2, ZFC3H1, KIF13B, SESN3, MIIP, BSDC1, GCDH, PLEKHM1, TLR3, TGIF2, DUS3L, HSPA12A, TOP2A, CDK2AP1, SLC5A11, EDN2, TTC23, BCL2A1, VCP, GTSF1L,
H4C14, DCUN1D3, ZNF219, FOXR1, TBL1X, RBM34, RNASE4, NR2C2AP, LRRC34, ABCB8, KIF13A, NOL6, EFHD2, RNASEH2B, CPED1, CLRN1, ITGA1, POFUT2, BACH1, SLC12A2, NCEH1, CHMP4C, THAP2, CASP9, INA,
HMGXB4, MUSK, BECN1, VAMP1, NFE2L2, MKRN1, SPATS1, DNAH14, GCLM, CLPTM1, MAPK15, RMP64, ARRDC3, ARMC10, KCNIP2, ACTN1, MAFB, TFE3, GFOD1, NT5C2, PRDX6, CDKL4, NUCKS1, PTGER2, SLX1B,
MMP20, ST8SIA1, GGT5, CHCHD3, PIGY, MAD1L1, CLPB, VAV3, TMEM41B, TSLIG2, ARL6, BST2, SLC43A1, TTL, DIAPH1, DMAC2L, MAN1A1, SLC7A4, ZNF91, GTF3C4, COL17A1, HSD17B3, CFAP95, DTWD2, HLF,
MEX3A, HELB, STK10, TRIM24, HYAL3, MYD88, PLA2G3, TEX264, CD79A, PCDHGC5, OLFML2A, MORC1, RAB38, TFAP2C, DUSP12, CRYZL1, DLGAP5, SLC10A7, ZNF623, RIMKLB, MAP2K1, H3C4, FABP3, SLC30A2, RAPGEF5,
GALNT2, ATP9A, STYXL2, PIK3IP1, DHX37, RAB8B, TGIF1, NTN1, CTNNB1, CWF19L2, HNRNPA2B1, USE1, GPC4, TBCE, CTH, TPTE2, CD14, ZC2HC1A, NKX6-2, LDHB, FAM53B, DDX6, VEZF1, NUP35, CRIPTO,
SNRPG, MIX23, COX7A1, PDLIM1, BAZ2B, TTYH1, JUNB, PITPNC1, PRTG, H3C2, PRCC, ANXA11, CDCA3, EXTL1, ARC, HOXD12, GNPNAT1, GPR108, FREM2, SNX20, CSNK2A1, KANSL1, PDE1B, OXTR, RNF13,
IPMK, LARS1, H2BC6, EIF1, KCNT2, SENP2, BCL6B, RAB11B, IFNGR2, MDGA1, FAM168A, KLHL13, VEGFC, DYNC2I2, LIMS1, DHX8, UBR5, RBBP5, SRP68, GPATCH3, PATZ1, CHD6, PDZD4, SLC16A1, LRRC15,
HBS1L, UTRN, NCOR1, TAL2, TRIM71, GAD2, EHMT1, SLFN13, TSACC, G2E3, MMEL1, FBXW10, USP1, P4HA3, ETFRF1, ABCG1, CCDC77, DNAI7, EXT1, ERLIN1, H2BC3, HOXB1, LGALS2, U2AF2, UROD,
ARHGDIA, KIFC1, SLCO2A1, TIAL1, KLF12, CD24, BMX, FGF4, IMPA2, NEFL, PRKCQ, TMEM161A, SLC41A2, CELF3, XKR5, KNCN, CLDN4, MSX1, YPEL3, GNL3L, MRPL51, C16orf46, LEFTY2, ZBTB44, ADCY4,
FPR2, OAS2, CISD1, GCK, CRIP2, H2AC14, PDPK1, SRRM4, IER2, DPPA3, ANKRD1, RACGAP1, ZRANB3, IDH3A, CDIN1, BAG1, TCF7, PINK1, PGGHG, RNASE11, ETAA1, DNAJC7, BMPR1B, PHIP, CCN3,
TPRN, KLF6, FSCN1, TBC1D9, MAD2L1BP, MAPKAP1, SLC25A36, STK38L, IREB2, NPY1R, DNMT3B, AMT, USP5, ZNF566, PAFAH2, ZFHX3, CKB, EEF2, NT5DC3, PTPN18, RPL18, ALDH3A2, CHST8, FBXL3, TCEAL8,
GCM1, MDK, GRAMD2B, PDE4C, DYRK3, PRSS50, KRTAP13-1, FOS, HSD17B11, RALB, SPSB2, IGF2BP2, LOC101929327, CAPN5, TWSG1, BRCA1, ATP5MC2, RIIAD1, VDAC1, RRAS, ARL14EPL, CD200R1, CD160, MAGT1, CXCR4,
GPA33, RBBP7, CIT, GLDC, DOCK7, GEMIN7, ATXN7L3, ZFP64, DHX9, ELL2, OR5V1, RARG, PLA2G4E, MATCAP1, RGS16, UBE2G2, HMOX1, FLACC1, EFHB, WNT5A, STAC2, H2BC21, PKM, MMP11, N4BP3,
TLE1, TMEM37, SNX1, MPLKIP, KCTD4, APH1A, DND1, MARS1, STX3, HROB, GPR179, CUL5, FEM1A, TNFSF12-TNFSF13, H2BC7, NAIF1, ATPAF2, SLC7A3, SGO2, TLNRD1, CSPP1, PIP5K1A, PPIC, MED18, APOE,
CDSN, PHF12, CADM3, ENPP3, MEX3C, DAB1, UHRF2, RPS5, HPS3, TDH, DPEP3, KRT14, IL20RA, DNAJC6, GMNC, FDFT1, SCARB2, ZNF180, SHC1, LENG9, XRCC5, JARID2, NINJ2, EGR2, ELOC,
SLC6A1, HAL, ZNF146, RHD, SNU13, ZCCHC7, PTPN13, TNS3, ARHGAP28, SEC16A, NDRG4, ZCCHC9, PDGFC, FKBP7, GLI2, CORO2B, GABRP, FBXO15, SLCO5A1, GID8, MSLN, GLRX2, CCDC85B, PHACTR1, XPA,
PPP1R15B, EIF2AK2, GALR2, LAPTM4A, EEA1, RLIM, TLE6, SIRPA, SCN5A, LAMA1, WDR55, ZNF689, H2AC20, CALCOCO2, KNOP1, ADAP1, SYNGR1, ATXN2, CCAR1, PBK, TMEM192, IARS1, KCTD2, NOL9, CASQ2,
TBC1D13, COL4A2, MMACHC, SAA2, TMEM145, ECT2, ZBTB41, ZNF710, SLC12A9, CRYGD, SPAG6, MPND, DAPP1, MED1, TM7SF2, SLC6A6, DNASE2, ASTN1, EPCAM, MORC3, TMEM238, CILK1, IL10, MCM10, USP33,
SUMO2, DRAM1, NEFM, SALL3, VPS28, DNMT3A, PCIF1, FGR, TIMM21, DNAJB6, PLSCR1, SMUG1, ATP2A3, EPHB1, EXOSC6, POMGNT2, DIS3L, RBL2, SCNN1A, BET1, CCDC106, CA12, AHSA1, HS6ST2, MEF2D,
NACC2, PTK7, H2AC6, RPL37A, FN1, TEK, RHOA, KLHDC3, YWHAG, EEF2K, MRAS, PLEKHA1, AKIRIN2, THBS2, SCYL1, TMC5, RPS9, KDM3A, SI, CCDC61, PRDM10, GOLPH3, TAAR5, ALOXE3, NCKAP5,
MIB2, BLOC1S3, PRRT3, FUNDC1, DPPA4, GPS1, WASF3, RGS14, KLHL26, SUMO1, FOXD1, MOB3C, ACAD8, PRAG1, IGFALS, MARCKS, OSTF1, KAZN, PCYT1B, PARP16, TNRC6B, HARBI1, SLC25A26, NOLC1, RNF207,
CENPM, B3GALT4, HEG1, CRP, CAPZB, TLE3, H2AX, SLC25A20, DAD1, RABIF, AGMAT, MYOZ3, NAPRT, SLC9A2, PIRT, RIF1, ATCAY, SPACA5, AKAP19, EBI3, CEBPE, MTRF1L, TMSB10, FOXJ1, TMEM218,
SKA2, GADD45B, PDE12, CACNA2D1, ATXN7L1, MAGOH, N4BP2, LOC101928761, SLC3A2, HIF1AN, SERPINA3, SYT3, RBPMS2, UBXN8, NDUFB4, ZNF48, ATL1, MIF, HMMR, CDK5, MAGED1, MAK16, CD109, ELAVL1, CDK2,
NDUFAF3, PHLDA2, CALM1, PEG10, BCL3, PGM2L1, ARID2, POC1A, IPO5, PDSS1, OR6S1, PKIA, TOM1, PLPP3, CDKN1B, MTHFR, ZNF799, ALOX15, ITGB8, CNST, SOCS2, NFAT5, RPL29, TCF20, MTMR9,
GSAP, RANGAP1, RAD18, UGCG, RETN, NCAM1, HTR1D, LONRF1, JUP, RTP4, TMEM125, COX8A, NNMT, CLK1, NODAL, PIM2, SCHIP1, TMEM91, H2BP2, SP9, ARHGEF19, DVL2, TMEM59L, MCF2, DSTYK,
BAIAP2L1, NOTCH1, ABCA4, LNPEP, OR8U1, MSH6, GLT1D1, CMAS, ZIC2, GRSF1, PRKN, MCUR1, WTAP, NTN3, CTSB, LEMD1, UBL5, ELAVL4, CDK12, CNOT11, EPB41L4A, UGP2, HOXC13, TTC9B, SUPT6H,
DPPA2, GSTM2, SMARCD1, DTNB, FGFBP1, PTPRF, CCDC158, ANKRD6, CRKL, DEFB1, HBEGF, CFAP119, SKIDA1, TRIM26, S1PR3, FNDC1, WDR11, SPNS1, HOXC6, EMP2, FBXO44, KTI12, MAPKAPK5, ARHGEF18, ARHGAP8,
PNPLA1, TYRO3, GNAI2, CPLX1, RRAGD, WBP1L, SLC1A4, ALKBH8, TMED1, KAT2B, SNAPC3, IGSF8, OTUD7B, LEF1, ARID3B, PRKCI, TM4SF20, APOC1, NFKBIB, LMNB2, POLDIP3, ZNFX1, FBXW9, ZNF3, GET4,
HS3ST3B1, SENP1, CLEC12A, TUT1, FZD5, STMN3, SHKBP1, REP15, TFDP2, GGA2, ESPN, OR2H2, DNAAF3, HEATR1, UBB, MEGF10, ZFR, CDC14B, ASPNAT, SULF1, TMEM231, IGF2BP3, TTC5, APOBR, GOLPH3L,
MVB12A, GTF2IRD2, H4C1, PARP1, PRKCSH, GNRHR, ARHGEF10, TBC1D10B, PDHB, MOGAT1, TRAK1, MKNK1, CRTAC1, MFNG, HMCES, SMARCAD1, ASPA, CMTM7, KIAA0319, RESF1, KLF2, CNPY1, HDDC3, MAX, H2AC4,
RAP1B, H3C8, LONRF2, HELZ, TPM3, THBD, BTN2A2, SDK1, RFX2, LGR4, PFKFB4, LY6G6C, TAF12, HK3, GBX2, CRY1, HLA-DRA, PLIN3, KCNJ9, LMBRD2, MGAT4C, ZFP42, AGPAT5, ZMYM1, CEMIP2,
ST3GAL4, UCK2, MCTS1, NEDD4, NTNG2, NDUFAF6, SLC16A2, RNASE12, TCIM, MRPL45, NPC1, TIMD4, SLC38A4, RUFY3, GTF2A1, AMD1P2, EVC2, SARS1, POT1, HDAC1, IER5L, DAXX, APOA2, GCNT2, MYH9,
TSC22D1, FMC1, CFLAR, RNF125, DPYSL4, TP53I11, FBF1, TAPBP, FOLR2, GTF2I, AARS1, MRFAP1, PCGF5, MBTPS2, RFC5, PHAF1, ZWINT, BTBD17, ENOPH1, BRD10, HYAL2, PIF1, FBXO7, OVOL2, CCDC38,
AVPI1, SH2B1, FBLN1, SPEG, FIMP1, SCGN, QRICH1, AP3B1, NEURL1, TMEM107, COX6C, CIDEA, TRAIP, DDI2, KCMF1, INSM1, SF3B5, HIP1, GSN, AK5, CEBPD, GIMAP4, SLC25A11, TMEM39A, EGLN3,
PDCD7, BANF1, PELP1, MAMDC2, DENND2A, CLN3, NUP88, RPL21, SPP1, XRN2, SHC3, IL12B, HECTD3, REPS1, YPEL2, GNG13, PROSER1, KMT5C, MYBL1, TRIP6, DAPK3, PARP14, SLC35B4, LRRC28, H4C8,
CD38, IDH2, FHIT, SYNCRIP, VKORC1, ITGB3, CDH6, EI24, CXXC5, SCD, CCN2, PIGV, NR2F6, ZNF704, UXS1, FRAT2, SMARCA2, ACLY, RGS9, GIT1, MTM1, ITPK1, KIF2C, PPP1R14A, RCN1,
SETX, RPS11, CDH3, FOXD4, TBX15, SIGLEC8, EEF1A1, CHCHD2, CSNK1G2, NMD3, PRR11, PAFAH1B1, SLC25A13, H2AC15, SS18, TRAF3IP2, ENGASE, PRPS2, ARHGAP12, RACK1, FLCN, YARS2, ANK2, KATNAL2, SP2,
TBC1D31, PIP4P1, FLAD1, GLS2, PRPS1, SUMO3, SOX13, RABGAP1L, KBTBD8, RFX4, SLC6A7, LSM10, CYP11A1, TLX1, SAA1, TDRD3, SLC37A1, SKIC2, TMEM181, PCOLCE2, WWP1, COX7C, OAS1, GATB, ZBTB38,
CANX, METTL15, ADGRE5, SCOC, CCP110, H2AC12, PRAP1, MS4A10, AKR1C3, GBF1, ZBTB20, H2AC8, CYB5A, KLHL28, PHC1, POLR2M, GSTA4, ZNF7, APOC4, SMG7, F2RL1, ARHGEF10L, MPHOSPH8, ATP2B2, SOX2,
RHOB, BMERB1, VPS51, GSTA3, FEM1B, LY6E, TENM4, ADAR, DGKH, TMEM63A, KIF18A, GNA11, TNFSF12, ADGRV1, NEURL2, TBC1D25, YES1, ZBTB12, HIVEP3, TMEM51, TOMM34, SMYD2, SACK1E, TTC39B, MED14,
POMP, APPBP2, KLHL5, SNX9, ZNF496, LRPAP1, ATAT1, H4C6, IL6ST, ARL15, SMPDL3B, HOXC5, PLA2G6, SRSF11, POU2F3, SAA3P, PMPCB, ZDHHC19, CASK, POPDC3, CLDN2, SLC26A9, COX7B, ISLR2, NDUFV2,
CAMK2B, MME, FBXO2, H3C10, LYRM1, PDCL2, RYBP, OTX2, DCTN2, TMCO6, ABCA6, CCNC, MRM2, RPIA, LZTS2, UBR7, TAAR6, WIF1, ANGPT1, REG3G, C17orf67, PSIP1, ITGA9, RAI1, RPS23,
SLC4A9, DDX19B, ILRUN, MTNR1A, PMAIP1, TMEM140, MFAP1, SLC25A44, CARD19, CHI3L1, KCNK5, TICAM2, GTSE1, HSDL2, NFYB, SLC68A1, CCDC14, MVB12B, CHN2, CROCC, FRMD5, GHRH, ACP5, ATP11A, FLYWCH2,
CCDC85A, CCDC60, MYL11, OR4D9, SEMA3E, SLC15A3, BUB1, PLCE1, MRPS24, METAP1D, KLHL34, PEG3, GPX4, ANKRD54, ENAH, SUGCT, ATP1A2, ARL6IP5, TMEM202, SNRPA, CDA, TEDC1, FAM114A1, PTCD1, CUL4B,
TOM1L2, UGDH, ZBTB22, PDLIM4, TRIM62, PDE8A, PRR19, SP3, CCDC150, VGLL4, RNF180, SDC4, RPS18, NID2, BCAT2, TM4SF1, KCNK1, ALDH7A1, SIL1, PI16, STK35, SLC38A2, KHDRBS3, TSHZ2, ITPR1,
HEXB, PITX2, MAP7D3, BCS1L, PROZ, ID3, FBP1, EPB41, TMEM87B, ZNF260, S100A1, ANKS4B, SLC29A1, POLR2E, ZNF148, ARID5B, PPP2R2D, SLC15A4, ENTPD1, TIGAR, SLC39A14, NUDT1, AIF1, ONECUT1, AGER,
MOCOS, TXNIP, SLC26A1, ATP1B1, MTF2, HESX1, TTC12, SUSD2, POLR3A, FNDC3B, PACS1, PPP1R10, SDF2, RGMB, GDF3, SPHK2, MAP7, RPS27L, ZMAT5, COPS5, SLC25A53, CSRNP3, EZH2, NSMAF, FGF19,
NAPG, PLEKHA3, VANGL2, PDE1A, H4C2, PODXL, TRIB2, ALOX5AP, WLS, SOD2, HMGB3, NPHS1, ABHD11, ZNF428, CREB3L4, ABCC1, IGFBP2, CCDC116, SALL4, PRG1, SCGB1A1, FOXD2, PPM1B, TMEM203, TPGS1,
PEX11A, POMT1, DRAM2, ASB1, INHBC, RPL23, PORCN, KMT2B, SYT7, SGMS2, KDM2B, KBTBD2, FIGN, LMAN1, H2AC13, OR8D2, CCDC63, C12orf60, BACE1, RBFOX2, TRIM25, HEATR3, H3C6, TLR6, OPN3,
STARD8, OLFML2B, DNAI4, CDK19, ERP44, WDR45B, ACOT1, SKIL, ELOVL7, CACYBP, ZC3H11A, LAP3, PPIH, CEP89, TMOD3, SMIM8, CD6, LRTM2, ARHGAP23, SGCE, USP22, ANKRD17, ZNF585A, SHE, FUT9,
ZBTB1, TGFBRAP1, ACAA1, SAMM50, CSTF1, RBM14, PPP1CC, MYO5C, CCDC83, TNFRSF13C, DPPA5, EGF, AQP3, PTGIS, PNP, RFNG, SRCIN1, TMBIM1, MYO18A, SFPQ, FAM13C, POLD2, TPD52L3, C21orf91, RBAK,
GIP, PDGFA, KRT12, SOX11, CFAP263, PIM3, AKAP1, MIGA1, DDX24, TESK2, AMOTL2, GCKR, TNFRSF18, CALCA, IRX5, FAM3C, KRT9, TRIP10, SERPINH1, MRPS10, BCAS1, NUDCD2, MBD3, VPREB3, GPR142,
ALPK3, ZBTB32, CEP164, SKAP2, SH3BP4, H2BC4, OTUD7A, RASSF1, NDUFAF7, CA13, GPBP1L1, NXT1, KLF7, COMMD4, CYP51A1, RPE, MBP, CD22, HNRNPL, MAP7D1, NREP, PDPN, UACA, SNAI1, NR5A2,
SEPSECS, COL4A1, TM9SF4, VIM, SNTB2, RPL22, B4GALT1, L1TD1, CHTF8, PRR14, SUGT1, NCOA7, CSF2RA, SREBF2, MUC1, TBX6, ALDH16A1, KLF9, PUF60, TTN, PMVK, CDC42SE1, RERG, YDJC, IFITM2,
TBC1D14, CEPT1, SLC9A8, B4GALNT3, PTPN2, SCN3A, ENO1, INMT, VRTN, HNRNPDL, ELOVL6, CACNB3, BPHL, BTRC, IFITM3, H4C9, YPEL5, SORBS1, OR2C1, IL17RD, ULK1, ESAM, BARHL1, MAP6, SHF,
CCND3, CINP, IL25, USP39, LURAP1L, LHX5, ANP32A, CDK14, ETV6, GPR19, RIC8B, ZNF665, UBE4A, PFN1, ACTL7A, PEF1, ZNF76, CDH1, GSX1, ALDH1A2, ATP6V1G3, SLC2A8, MOBP, AWAT2, PPP1R7,
POU5F1, CHCHD10, MYBPH, MRPS18B, MLEC, FBXL12, DDR1, METTL27, TOMM40L, ZNF317, MCIDAS, LGALS9, CRELD1

Study: PMID:18692474
